long-chain fatty acid import into cell
Caenorhabditis elegans, Gene Ontology annotations

The directed movement of a long-chain fatty acid from outside of a cell into a cell. This may occur via transport across the plasma membrane or via endocytosis. A long-chain fatty acid has an aliphatic tail containing 13 to 22 carbons.

Identifier: GO:0044539
Synonyms: long-chain fatty acid uptake
Parent terms: is a long-chain fatty acid transport; is a import into cell; is a lipid import into cell
Aspect: biological process
Evidence codes: IBA biological aspect of ancestor

Genes annotated directly (2):
- acs-20 (long-chain-fatty-acid--CoA ligase): involved in, IBA
- acs-22 (Very long-chain fatty acid transport protein;long-chain-fatty-acid--CoA ligase): involved in, IBA
